Organism: Homo sapiens
Source: Gene Ontology annotations
Aspect: molecular function
Evidence codes: TAS traceable author statement

Genes annotated directly (1):
- CCL5 (C-C motif chemokine ligand 5): enables, TAS PMID:9417081

GO term: CCR4 chemokine receptor binding
Binding to a CCR4 chemokine receptor.
Identifier: GO:0031729
Parent terms: is a CCR chemokine receptor binding
